# tarsal-metatarsal joint

Organism: Mus musculus
Source: Alliance of Genome Resources curated wild-type expression
Aspect: anatomical structure

Genes expressed here (1):
- Gdf5 (growth differentiation factor 5): (TS23, RNA in situ) PMID:30225906; (TS22, RNA in situ) PMID:30225906

Identifier: EMAPA:38042
Parent terms: is a foot joint
